Term: embryonic fibroblast
Species: Mus musculus
Database: TISSUES (Jensen lab), knowledge channel; confidence from 1 to 5
Identifier: BTO:0004725
Parent terms: is a fibroblast; part of embryo
Aspect: BrendaTissueOBO

Genes annotated directly: confidence 4, UniProtKB-RC (1007):
2410004B18Rik, Aaas, Aak1, Aatf, Abcf1, Abi1, Acaca, Acadvl, Acat1, Acin1, Acly, Aco2, Acsf2, Actn4, Actr3, Actr6, Adam12, Adam19, Afdn, Aff4, Ahctf1, Ahcyl1, Ahdc1, Ak3, Ak4,
Akap12, Akr1a1, Aldh18a1, Aldh1l2, Aldh2, Als2, Alyref, Ampd2, Anapc10, Anapc7, Angpt1, Ankrd13a, Anxa1, Anxa2, Anxa3, Anxa5, Anxa6, Ap3d1, Aprt, Arcn1, Arfgef2, Arglu1, Arhgap12, Arhgap28, Arhgdia,
Arhgef2, Arih1, Arpc3, Arpc4, Ascc3, Asl, Atat1, Atox1, Atp1a1, Atp2b1, Atp5f1a, Atp5f1b, Atp5f1e, Atp5if1, Atp5pd, Atp6v1d, Atrx, Atxn2l, Atxn7, Bacc1, Banf1, Banp, Bap1, Baz1b, Baz2a,
Bcar1, Bcl2l13, Bcl9, Bcl9l, Bclaf1, Bhlhe40, Bicd2, Bin1, Blmh, Bod1l, Bphl, Brca1, Brd4, Brd7, Brd8, Brpf1, Brwd1, Bysl, Calm1, Calm2, Calm3, Calr, Calu, Camk2d, Canx,
Capza1, Capza2, Capzb, Carhsp1, Casc3, Casp3, Casp8, Casp8ap2, Cast, Cat, Cav1, Cavin1, Cavin2, Cbx3, Ccdc12, Ccdc43, Cct4, Cct6a, Cct7, Cct8, Cd2bp2, Cdc42ep3, Cdk1, Cdk12, Cdk13,
Cdk5, Cdv3, Cep152, Cep170, Cfl1, Cfl2, Champ1, Chfr, Chmp4b, Cic, Cisd3, Ckap4, Clasrp, Clic1, Clip1, Clta, Cltb, Cltc, Clybl, Cmpk1, Cmtr1, Cnbp, Cnn2, Cnn3, Cnot12,
Cnot4, Cntln, Cobll1, Cog1, Comt, Copb1, Coq6, Coro1c, Cpne1, Cpsf7, Cpt2, Crebbp, Crip1, Crip2, Cs, Csnk1a1, Csrp1, Csrp2, Ctdp1, Ctnna1, Ctnnd1, Ctr9, Ctsb, Cttn, Cul2,
Cwc15, Cyb5a, Cyb5r3, Dap, Dbn1, Dcaf1, Dcaf8, Dck, Dclk1, Dcp1a, Dcps, Ddt, Ddx10, Ddx21, Ddx3x, Ddx42, Ddx46, Ddx5, Decr1, Dennd4c, Dhfr, Dhx9, Dkc1, Dlat, Dld,
Dnah1, Dnaja2, Dnajc5, Dnm1, Dnm1l, Dnm2, Dnmt1, Dock7, Dok1, Dpf2, Dpysl2, Dpysl3, Dstn, Dync1h1, Dync1i2, Dync1li1, Dync1li2, Dynll1, Ebag9, Echs1, Eci2, Edc4, Eef1a1, Eef1b2, Eef1d,
Eef1g, Eef2, Ehd2, Eif2b5, Eif3b, Eif3c, Eif3d, Eif3e, Eif3g, Eif3j2, Eif3l, Eif4a1, Eif4b, Eif4ebp1, Eif4g1, Eif5a, Eif5b, Elac2, Eloa, Emd, Eno1, Eno1b, Ep300, Epb41l2, Epb41l3,
Epha2, Eprs1, Eps15, Erbin, Erc1, Esd, Esf1, Etfa, Ewsr1, Fahd2a, Fam107b, Fam120a, Farp1, Fasn, Fau, Fech, Fen1, Fer, Fh1, Fhl1, Fhl3, Filip1l, Fkbp15, Fkbp1a, Fkbp3,
Flad1, Flna, Flnb, Flnc, Fmo3, Fn1, Fndc3a, Fosl2, Foxo3, Fra10ac1, Frs2, Fscn1, Fxr2, G3bp1, G3bp2, Gapvd1, Gars1, Gatb, Gdi2, Git1, Gli2, Gls, Glud1, Gm28635, Got2,
Gpatch8, Gpi1, Gps1, Gsn, Gtf2e2, Gtf2f1, Gtf2f2, Gtf2h1, Gtf2h5, Gtf2i, Gtpbp1, Gulp1, H1f1, H1f2, H1f3, H1f4, H1f5, H2aj, H2ax, H2bc14, H2bc18, H2bc3, H4c1, H4c11, H4c12,
H4c14, H4c17, H4c18, H4c2, H4c3, H4c4, H4c6, H4c8, H4c9, H4f16, Hadh, Hadha, Hadhb, Hat1, Hbs1l, Hcfc1, Hdac2, Hdac4, Hdac7, Hdgfl2, Hdhd3, Hdlbp, Hgs, Hibch, Hint1,
Hint2, Hmbs, Hmga1, Hmga1b, Hmga2, Hmgb1, Hmgb2, Hmgcl, Hmgn1, Hmgn2, Hmgn2-ps, Hnrnpa0, Hnrnpa1, Hnrnpab, Hnrnpc, Hnrnpd, Hnrnpf, Hnrnpk, Hnrnpm, Hnrnpu, Hnrnpul1, Hp1bp3, Hpf1, Hprt1, Hsd17b10,
Hsf1, Hsp90aa1, Hsp90ab1, Hsp90b1, Hspa4, Hspa4l, Hspa5, Hspa8, Hspa9, Hspb8, Hspd1, Hspe1, Hsph1, Htatsf1, Huwe1, Hyou1, Iars2, Idh1, Idh2, Idh3a, Idh3g, Ift74, Igf2bp1, Igf2bp2, Igf2bp3,
Igf2r, Ik, Ilf3, Ilk, Impact, Ing3, Ing4, Ints4, Irf2bp1, Itsn2, Iws1, Jade1, Jade2, Jade3, Jpt1, Jpt2, Jun, Junb, Kansl1l, Kat14, Kat6a, Kat6b, Kat7, Kdg4, Kdm2a,
Kdm5b, Khdrbs1, Khsrp, Kif20b, Kif2a, Klc2, Klhl22, Kmt2a, Kmt2c, Kmt2d, Kti12, Lactb, Lap3, Larp1, Larp4b, Larp7, Lasp1, Ldha, Lgals1, Lig1, Lima1, Llgl1, Lmna, Lmnb1, Lnpk,
Lpp, Lrp1, Lrrc59, Lsm14a, Luc7l2, Luzp1, Lyst, Macroh2a1, Map1a, Map1b, Map4, Map4k5, Map6, Mapk1, Mapk3, Mapre1, Marcks, Matr3, Mbip, Mbtd1, Mcat, Mcm2, Mcm3, Mcm4, Mcm6,
Mcrs1, Mdc1, Mdh2, Meaf6, Mecp2, Mecr, Med1, Med12, Med6, Mef2a, Mef2d, Mfap1a, Mfap1b, Mia3, Mif, Mki67, Morc2a, Mrtfb, Msh2, Msn, Msrb3, Mta2, Mtap, Mtdh, Mtfr1l,
Mthfd1l, Mtpn, Mtrex, Mybbp1a, Myc, Myg1, Myh10, Myh9, Myl6, Myo1c, Myo9b, Myof, Naa30, Naa50, Nab2, Naca, Nae1, Nans, Nap1l1, Nap1l4, Nars1, Nasp, Naxe, Nbn, Ncapd2,
Ncaph2, Ncoa2, Ncoa3, Ncoa5, Ncoa6, Ncor1, Ncor2, Ndufb3, Nedd4, Nedd8, Nelfe, Nfat5, Nfib, Nfic, Nherf1, Nipbl, Nipsnap3b, Nit2, Nme1, Nol7, Nolc1, Nono, Nop56, Nop58, Npc2,
Nploc4, Npm1, Nr2c2, Nrdc, Nsd3, Nsf, Nsfl1c, Nsrp1, Nsun2, Nucb1, Nucks1, Nucleolin, Nudt21, Nudt5, Nufip2, Numa1, Nup133, Nup160, Nup50, Nup85, Nvl, Orc3, Osbp, Osbpl11, Osbpl3,
Ostf1, Otud4, Oxct1, P4ha2, P4hb, Pabir1, Pacsin2, Pacsin3, Paics, Pak2, Palld, Papss1, Parg, Park7, Parp1, Parva, Pbrm1, Pcbd2, Pcbp1, Pcbp2, Pck2, Pclaf, Pcm1, Pcnp, Pcyt1a,
Pdap1, Pdcd5, Pde2a, Pdha1, Pdhx, Pdia3, Pdk3, Pdlim2, Pdlim5, Pdpk1, Pds5a, Pds5b, Pdxdc1, Pea15a, Pelp1, Pfkl, Pfkp, Pgam1, Pgd, Pgk1, Pgm1, Pgm2, Pgrmc1, Pgrmc2, Phb1,
Phf14, Phf2, Phf5a, Phgdh, Phip, Phldb2, Phlpp2, Pitrm1, Pkm, Pkn2, Plaa, Plec, Plekho2, Plin3, Plod2, Pml, Pmm2, Pnkp, Pnn, Pofut4, Pola1, Polb, Ppan, Ppfibp1, Ppia,
Ppib, Ppid, Ppm1g, Ppp1ca, Ppp1r18, Ppp1r2, Ppp2r1a, Ppp2r5e, Ppp4r3a, Prdm10, Prdx1, Prkab1, Prkar1a, Prkar2a, Prkar2b, Prkcd, Prkcsh, Prmt1, Prpf19, Prpf31, Prpf38b, Prpf4, Prpf40a, Prpf4b, Prpf8,
Prrc2a, Prrc2c, Prrx1, Psat1, Psip1, Psma2, Psma3, Psma6, Psmb3, Psmc1, Psmc6, Psmd1, Psmd2, Psmd9, Ptbp1, Ptges3, Ptgr1, Ptk2, Ptma, Ptms, Ptpn12, Ptprf, Pttg1ip, Pum3, Purb,
Pwp2, Pxn, Rab11fip1, Rab12, Rabgap1, Rabl6, Rack1, Rad23a, Rad50, Rad9a, Ralbp1, Raly, Ran, Ranbp1, Ranbp2, Ranbp3, Rangap1, Raver1, Rbbp4, Rbbp6, Rbbp7, Rbm12b1, Rbm14, Rbm17, Rbm22,
Rbm25, Rbm26, Rbm34, Rbm39, Rbpj, Rcc2, Rela, Repin1, Rere, Rfc1, Rin1, Rnf40, Rnmt, Rnps1, Rpa1, Rpl10a, Rpl12, Rpl14, Rpl18a, Rpl22, Rpl23a, Rpl24, Rpl26, Rpl28, Rpl29,
Rpl3, Rpl31, Rpl32, Rpl34, Rpl35a, Rpl4, Rpl5, Rpl6, Rpl7, Rplp0, Rplp2, Rpn1, Rps11, Rps12, Rps17, Rps19, Rps20, Rps23, Rps25, Rps27a, Rps3a1, Rps4x, Rps5, Rps6, Rps8,
Rps9, Rpsa, Rrbp1, Rrm2, Rrp9, Rtn4, Rufy3, S100a10, S100a11, S100a4, S100a6, S1pr1, Saal1, Sae1, Safb, Samhd1, Sarnp, Sat2, Scel, Sdha, Sec23b, Sec31a, Sept2-2, Septin2, Septin7,
Septin9, Serbp1, Serpinb6a, Serpinh1, Set, Setbp1, Sf1, Sf3a1, Sf3a2, Sf3b1, Sfpq, Sfr1, Sfswap, Sgpp1, Sgta, Shc1, Shmt2, Sin3a, Sipa1l1, Sir2l1, Slc16a1, Slc25a24, Slc25a3, Slc25a4, Slc25a5,
Slc38a2, Slc4a7, Slc9a1, Slirp, Slk, Sltm, Smarca2, Smarca5, Smarcc1, Smarcd1, Smc1a, Smc2, Smc3, Smc4, Smchd1, Smg1, Snd1, Snrnp200, Snrpa1, Snrpb2, Sntb2, Snu13, Snw1, Snx12, Snx3,
Sod1, Sod2, Son, Spag9, Specc1, Spin1, Sptan1, Sptbn1, Sqstm1, Srf, Srrm1, Srrm2, Srrt, Srsf1, Srsf5, Srsf6, Srsf7, Ssb, Ssbp2, Ssr1, Ssrp1, St13, Steap1, Stip1, Stk10,
Stk24, Stk3, Stmn1, Strip1, Stt3b, Stub1, Stx4a, Sub1, Sucla2, Suclg1, Sumo1, Sumo2, Supt16, Supt5, Svil, Synpo, Synrg, Taf1, Taf12, Taf3, Tagln, Taldo1, Taok3, Tars1, Tbc1d15,
Tbl1xr1, Tcf20, Tcof1, Tcp1, Tecr, Tfrc, Tgm2, Thrap3, Thumpd1, Tigar, Tjap1, Tjp1, Tjp2, Tkt, Tln1, Tmed9, Tmem245, Tmpo, Tmx1, Tns2, Tns3, Tomm70a, Top1, Top2a, Top2b,
Tpd52l2, Tpi1, Tpp2, Tpr, Tpx2, Trim28, Trim33, Trio, Trip12, Trip6, Trir, Trmt6, Trnt1, Trp53, Trp53bp1, Trp53bp2, Tubb4b, Tubb5, Tufm, Tut1, Twf1, Txn1, Txnrd1, U2af2, Uba1,
Uba2, Uba6, Ubap2l, Ube2h, Ube2o, Ubn2, Ubxn1, Uchl5, Ugdh, Unc119b, Utp18, Utp3, Vamp4, Vcl, Vcp, Vdac1, Vdac2, Vdac3, Vim, Vps13c, Vps35, Wars1, Washc2, Wasl, Wbp11,
Wdhd1, Wdr1, Wdr33, Wdr48, Wdr70, Xpo1, Xrcc1, Xrn2, Yap1, Ybx1, Yju2, Zc3h13, Zc3h18, Zc3h4, Zc3hav1, Zc3hc1, Zcchc17, Zcchc24, Zfand5, Zfand6, Zfp292, Zfp422, Zfp503, Zfp532, Zfp830,
Zfr, Zfyve19, Znrf2, Zranb2, Zyx, Zzef1, Zzz3
